microRNA set: FASTK
Species: Homo sapiens
Database: miEAA, NPInter precursor

microRNAs (2):
hsa-mir-107, hsa-mir-6838
